Organism: Rattus norvegicus
Source: Rat Genome Database disease ontology annotations
Evidence codes: ISO sequence orthology; ISS sequence or structural similarity

Genes annotated directly (4):
- Lgi1 (leucine-rich, glioma inactivated 1): ISO from OMIM; ISO from ClinVar PMID:11810107; ISS from MouseDO
- Reln (reelin): ISO from ClinVar PMID:14515139
- Grin2a (glutamate ionotropic receptor NMDA type subunit 2A): ISO from ClinVar PMID:25741868
- Mical1 (microtubule associated monooxygenase, calponin and LIM domain containing 1): ISO from ClinVar PMID:25741868

Disease: familial temporal lobe epilepsy 1
A temporal lobe epilepsy characterized by autosomal dominant inheritance of partial seizures originating from the temporal lobe that are often accompanied by auditory symptoms and that has material basis in heterozygous mutation in the LGI1 gene on chromosome 10q24.
Identifier: DOID:0060748
Synonyms: ADLTE; ADPEAF; AUTOSOMAL DOMINANT EPILEPSY WITH AUDITORY FEATURES; Autosomal Dominant Lateral Temporal Lobe Epilepsy; Autosomal dominant partial epilepsy with auditory features; ETL1
Parent terms: is a autosomal dominant disease; is a temporal lobe epilepsy; is a sleep disorder
